Organism: Homo sapiens
Source: miEAA, miRWalk GO mature

microRNAs (26):
hsa-miR-34a-5p, hsa-miR-186-5p, hsa-miR-221-3p, hsa-miR-422a, hsa-miR-98-5p, hsa-miR-941, hsa-miR-30a-5p, hsa-miR-21-5p, hsa-miR-1276, hsa-miR-30e-5p, hsa-miR-3176, hsa-miR-378a-3p, hsa-miR-93-3p, hsa-miR-31-5p, hsa-miR-16-5p, hsa-miR-484, hsa-miR-378c, hsa-let-7b-5p, hsa-miR-193b-3p, hsa-miR-125b-5p, hsa-miR-361-5p, hsa-miR-27b-3p, hsa-miR-204-5p, hsa-miR-181b-5p, hsa-miR-1260b,
hsa-miR-24-3p

microRNA set: GO0032040 small subunit processome
